Organism: Homo sapiens
Source: CellMarker 2.0
Tissue: Lung
Condition: Small Cell Lung Cancer

Marker genes (2):
- CD1A (CD1a molecule): experiment (PMID 11211308)
- CD83 (CD83 molecule): experiment (PMID 11211308)

Cell type: Dendritic cell, Lung, Small Cell Lung Cancer
Cell Ontology: CL:0000451
Papers: Human small cell lung carcinoma and carcinoid tumor regulate dendritic cell maturation and function. Modern pathology : an official journal of the United States and Canadian Academy 2001 (PMID 11211308)
